Organism: Drosophila melanogaster
Source: Alliance of Genome Resources curated wild-type expression

Genes expressed here (1):
- klu (klumpfuss): (embryonic stage 11, immunohistochemistry) PMID:9192868

Structure: ganglion mother cell GMC4-2b
Second born ganglion mother cell of neuroblast NB4-2.
Identifier: FBbt:00001439
Parent terms: is a ganglion mother cell; is a ectodermal derivative
